Organism: Drosophila melanogaster
Source: Alliance of Genome Resources curated wild-type expression

Genes expressed here (1):
- dpp (decapentaplegic): (embryonic stage 14, in situ reporter) PMID:7821226

Structure: abdominal 3 transverse muscle cell
Any muscle cell (FBbt:00005074) that is part of some abdominal 3 transverse muscle (FBbt:00058576).
Identifier: FBbt:00000762
Parent terms: is a A1-7 transverse muscle cell; is a hypodermal muscle cell of larval abdominal 3; part of abdominal 3 transverse muscle
